Organism: Caenorhabditis elegans
Source: Gene Ontology annotations
Aspect: cellular component
Evidence codes: EXP inferred from experiment; IBA biological aspect of ancestor; IDA direct assay; IEA electronic annotation; ISS sequence or structural similarity

Genes annotated directly (10):
- acox-1.1 (Acyl-coenzyme A oxidase acox-1.1): is active in, IBA | located in, IDA PMID:20610393; EXP PMID:29537254; IDA PMID:29863473; IEA
- ges-1 (Gut esterase 1): located in, IDA PMID:18006689
- gstk-1 (Glutathione S-transferase kappa 1): is active in, IBA | located in, IDA PMID:19663909
- ctl-2 (Peroxisomal catalase 1): is active in, IBA | located in, IDA PMID:10691967; IEA
- acs-7 (Acyl-CoA synthetase 7): located in, IDA PMID:29863473; IEA
- ndx-8 (Peroxisomal coenzyme A diphosphatase ndx-8): is active in, IBA | located in, ISS PMID:11943069
- C15B12.1 (Putative sarcosine oxidase): is active in, IBA | located in, ISS PMID:10642506
- dhs-28 (Ketoreductase domain-containing protein): is active in, IBA | located in, IDA PMID:19496754; IEA
- acox-3 (Acyl-coenzyme A oxidase acox-3): is active in, IBA | located in, IDA PMID:29863473; IEA
- daf-22 (Non-specific lipid-transfer protein-like 2): located in, IDA PMID:19174521; IDA PMID:19496754; IDA PMID:20176933; IEA

Genes annotated directly: is active in, IBA | located in, IEA (5):
ads-1, phyh-1, ZK550.6, F54B3.1, acox-1.6

Genes annotated directly: is active in, IBA (22):
- agxt-1 (Alanine--glyoxylate aminotransferase)
- B0395.3 (Choline/carnitine acyltransferase domain-containing protein)
- C15B12.8 (sarcosine oxidasee (formaldehyde-forming))
- C31H5.6 (BAAT/Acyl-CoA thioester hydrolase C-terminal domain-containing protein;BAAT/acyl-CoA thioester hydrolase protein)
- ctl-1 (Catalase-2)
- ctl-3 (Catalase)
- ech-8 (Enoyl-CoA Hydratase)
- ech-9 (Enoyl-CoA Hydratase)
- F41E7.6 (Choline/carnitine acyltransferase domain-containing protein)
- gstk-2 (Glutathione s-transferase kappa 2)
- hacl-1 (2-hydroxyacyl-CoA lyase)
- idh-1 (Isocitrate dehydrogenase)
- idi-1 (isopentenyl-diphosphate Delta-isomerase)
- K05B2.4 (Acyl-coenzyme A thioesterase 1-like)
- lonp-2 (Lon protease homolog 2, peroxisomal)
- maoc-1 (MaoC-like domain-containing protein)
- ndx-9 (NAD(+) diphosphatase;NAD-capped RNA hydrolase ndx-9)
- T05E7.1 (BAAT_C domain-containing protein)
- T07E3.3 (DSBA-like thioredoxin domain-containing protein)
- T20B3.1 (Choline/carnitine acyltransferase domain-containing protein)
- vps-34 (Phosphatidylinositol 3-kinase catalytic subunit type 3)
- W03D8.8 (BAAT/acyl-CoA thioester hydrolase protein)

Genes annotated directly: located in, IEA (27):
acs-12 prx-3 dhs-6 prx-14 prx-19 mff-1 dhs-18 prx-1 xdh-1 acs-14 ech-4 C25G6.3 pmp-2 acs-24 Y25C1A.13 pmp-1 pkal-1 acds-10 acs-6 mec-18 mff-2 acs-10 F41E6.5 B0272.4 F58A6.1
F11C1.7 prx-13

Genes annotated directly: is active in, IBA | located in, IEA; ISS (4):
- acox-1.2 (Acyl-coenzyme A oxidase acox-1.2)
- acox-1.5 (putative acyl-coenzyme A oxidase acox-1.5)
- acox-1.4 (Acyl-coenzyme A oxidase acox-1.4)
- acox-1.3 (Acyl-coenzyme A oxidase acox-1.3)

Further genes annotated to more specific terms (30):
acl-7, acs-22, C17C3.1, C17C3.3, C32D5.11, C37H5.13, D2021.4, daao-1, ddo-1, ddo-2, dhs-30, F25E2.3, fard-1, fis-1, fis-2, hmgr-1, mlcd-1, pmp-3, pmp-4, pmp-5, prx-10, prx-11, prx-12, prx-2, prx-5,
prx-6, pxmp-4, spg-20, T25G12.13, Y87G2A.2

GO term: peroxisome
A small organelle enclosed by a single membrane, and found in most eukaryotic cells. Contains peroxidases and other enzymes involved in a variety of metabolic processes including free radical detoxification, lipid catabolism and biosynthesis, and hydrogen peroxide metabolism.
Identifier: GO:0005777
Parent terms: is a microbody
Child terms with annotated genes: peroxisomal membrane (29); peroxisomal matrix (15)
